Organism: Mus musculus
Source: Alliance of Genome Resources curated wild-type expression
Aspect: anatomical structure

Genes expressed here (3):
- Phox2b (paired-like homeobox 2b): (TS17, immunohistochemistry) PMID:14627719
- Lmx1b (LIM homeobox transcription factor 1 beta): (TS17, immunohistochemistry) PMID:14627719
- Tlx3 (T cell leukemia, homeobox 3): (TS17, RNA in situ) PMID:14627719

Structure: rhombomere 7 mantle layer
Identifier: EMAPA:16963
Parent terms: is a rhombomere mantle layer; part of rhombomere 7 lateral wall
